reelin receptor activity (GO:0038025)
Mus musculus, miEAA, GO Annotations indirect mature

microRNAs (11):
- mmu-miR-30e-5p
- mmu-miR-149-5p
- mmu-miR-297a-5p
- mmu-miR-365-3p
- mmu-miR-140-5p
- mmu-miR-3067-5p
- mmu-miR-342-3p
- mmu-miR-377-3p
- mmu-miR-181a-5p
- mmu-miR-590-3p
- mmu-miR-876-3p
